Disease: anaplastic ependymoma
Species: Rattus norvegicus
Database: Rat Genome Database disease ontology annotations
Identifier: DOID:5889
Synonyms: undifferentiated ependymoma
Parent terms: is a high grade ependymoma
Evidence codes: ISO sequence orthology

Genes annotated directly (1):
- Runx1 (RUNX family transcription factor 1): ISO from ClinVar PMID:23753029
